microRNA family: miR-331-3p
Species: Homo sapiens
Database: TargetScan Human 7.2
Method: predicted from conserved seed matches in 3' UTRs; 8mer sites are usually the strongest, then 7mer-m8 and 7mer-A1

Predicted targets whose best site is 7mer-a1 (35):
- PLCG1 (phospholipase C gamma 1)
- AP001267.2
- KCMF1 (potassium channel modulatory factor 1)
- THBS1 (thrombospondin 1)
- BRPF1 (bromodomain and PHD finger containing 1)
- ARID3A (AT-rich interaction domain 3A)
- GJC1 (gap junction protein gamma 1)
- ITGA9 (integrin subunit alpha 9)
- NAIF1 (nuclear apoptosis inducing factor 1)
- CSNK2A1 (casein kinase 2 alpha 1)
- TRAF4 (TNF receptor associated factor 4)
- RPP14 (ribonuclease P/MRP subunit p14)
- WAC (WW domain containing adaptor with coiled-coil)
- DYNLL2 (dynein light chain LC8-type 2)
- LINC01600 (long independently transcribed non-coding RNA 1600)
- DNAJB1 (DnaJ heat shock protein family (Hsp40) member B1)
- CHIC1 (cysteine rich hydrophobic domain 1)
- CCDC85C (coiled-coil domain containing 85C)
- WIZ (WIZ zinc finger)
- SPACA9 (sperm acrosome associated 9)
- AHSA2P (activator of HSP90 ATPase homolog 2, pseudogene)
- RS1 (retinoschisin 1)
- SFXN2 (sideroflexin 2)
- PLEKHM3 (pleckstrin homology domain containing M3)
- GRIK3 (glutamate ionotropic receptor kainate type subunit 3)
- TASOR (transcription activation suppressor)
- STRN (striatin)
- MRS2 (magnesium transporter MRS2)
- AGO3 (argonaute RISC catalytic component 3)
- SACK1F (scaffolding CK1 anchoring protein F)
- HYCC1 (hyccin PI4KA lipid kinase complex subunit 1)
- OTUD5 (OTU deubiquitinase 5)
- FAM135B (family with sequence similarity 135 member B)
- CNOT2 (CCR4-NOT transcription complex subunit 2)
- RNF144B (ring finger protein 144B)

Predicted targets whose best site is 7mer-m8 (108):
PDF, HNRNPA1, F10, DNAJB5, RARG, HEXA, TNFRSF13C, PABPN1, HAP1, ANKRD13B, MED20, LDLRAD2, KCNE4, DTX1, FURIN, FZD4, SH3PXD2A, YPEL4, MBD6, COA7, RGP1, DLGAP3, PHF8, NKIRAS2, NTN1,
RIMS4, TOMM40, BCL2L2-PABPN1, KCNC3, C3orf36, CPLX2, B4GALT5, ZNF513, TOX4, KCNK5, RAP1A, ENSA, ATXN7L3, ARHGAP8, CASC3, C1RL, MLEC, RAB5B, EIF4B, SYNGAP1, SPNS2, MIDEAS, WSCD2, TCEANC2, POLDIP2,
ANKRD52, SYT7, USP46, POLR3H, ATP1B4, SEMA7A, RHOG, PHC2, POFUT4, FBXW2, SLC25A1, RNF122, GTPBP1, PLPP7, TAOK2, RIOX2, ETV3, CDK16, EXOC7, ZBTB39, PARP10, VCP, TP53, KMT2D, TIMM13,
SLC39A14, AIRIM, NOX5, MTF1, DNAAF9, FBXO41, KDELR1, SEMA4G, TRERF1, ERF, BAK1, DMBX1, XKR4, LRRC14, PTRH1, ATG2A, ENSG00000272617, WDR55, ECE2, SOCS1, CSMD2, GPAT4, ALX4, HES7, ZNF593,
DPP9, SNX17, IRS4, AP2A1, USP2, ARRB1, ABHD17A, KPNA6

Predicted targets whose best site is 8mer (102):
- ATOH8 (atonal bHLH transcription factor 8)
- KHNYN (KH and NYN domain containing)
- CPSF2 (cleavage and polyadenylation specific factor 2)
- DESI1 (desumoylating isopeptidase 1)
- HDAC5 (histone deacetylase 5)
- LOXHD1 (lipoxygenase homology PLAT domains 1)
- HRK (harakiri, BCL2 interacting protein)
- TNR (tenascin R)
- GPR26 (G protein-coupled receptor 26)
- TSPAN18 (tetraspanin 18)
- PSME1 (proteasome activator subunit 1)
- NRP2 (neuropilin 2)
- LSP1 (lymphocyte specific protein 1)
- NEUROD2 (neuronal differentiation 2)
- LRRC4B (leucine rich repeat containing 4B)
- FGF11 (fibroblast growth factor 11)
- DNAJC14 (DnaJ heat shock protein family (Hsp40) member C14)
- WSCD1 (WSC domain sialate O sulfotransferase 1)
- PASD1 (PAS domain containing repressor 1)
- BCL2L14 (BCL2 like 14)
- HOXC4 (homeobox C4)
- DUSP5 (dual specificity phosphatase 5)
- ELN (elastin)
- HIRIP3 (HIRA interacting protein 3)
- GAREM2 (GRB2 associated regulator of MAPK1 subtype 2)
- SRGAP3 (SLIT-ROBO Rho GTPase activating protein 3)
- ZCCHC24 (zinc finger CCHC-type containing 24)
- TSPAN14 (tetraspanin 14)
- GBA1 (glucosylceramidase beta 1)
- RNF150 (ring finger protein 150)
- RTN2 (reticulon 2)
- TSC22D4 (TSC22 domain family member 4)
- CASK (calcium/calmodulin dependent serine protein kinase)
- FSTL1 (follistatin like 1)
- SEC61A1 (SEC61 translocon subunit alpha 1)
- B4GALT2 (beta-1,4-galactosyltransferase 2)
- RAPGEF2 (Rap guanine nucleotide exchange factor 2)
- ZHX3 (zinc fingers and homeoboxes 3)
- CBX7 (chromobox 7)
- CNOT10 (CCR4-NOT transcription complex subunit 10)
- SNTB2 (syntrophin beta 2)
- POU2F1 (POU class 2 homeobox 1)
- EFHC1 (EF-hand domain containing 1)
- PLEKHO1 (pleckstrin homology domain containing O1)
- GPC1-AS1 (GPC1 antisense RNA 1)
- NOL4L (nucleolar protein 4 like)
- IGLON5 (IgLON family member 5)
- ZNF652 (zinc finger protein 652)
- TLN2 (talin 2)
- MSI1 (musashi RNA binding protein 1)
- DELE1 (DAP3 binding cell death enhancer 1)
- CCDC9B (coiled-coil domain containing 9B)
- RCC2 (regulator of chromosome condensation 2)
- UGGT1 (UDP-glucose glycoprotein glucosyltransferase 1)
- NLN (neurolysin)
- MYDGF (myeloid derived growth factor)
- KCNE1 (potassium voltage-gated channel subfamily E regulatory subunit 1)
- AL033381.1
- SLC6A17 (solute carrier family 6 member 17)
- SFT2D2 (SFT2 domain containing 2)
- TXLNA (taxilin alpha)
- FNDC4 (fibronectin type III domain containing 4)
- PHF24 (PHD finger protein 24)
- PSME3 (proteasome activator subunit 3)
- KSR1 (kinase suppressor of ras 1)
- PTGIR (prostaglandin I2 receptor)
- MAP2K7 (mitogen-activated protein kinase kinase 7)
- LRRC74B (leucine rich repeat containing 74B)
- TPCN1 (two pore segment channel 1)
- ZNF609 (zinc finger protein 609)
- ANKRD6 (ankyrin repeat domain 6)
- NOVA2 (NOVA alternative splicing regulator 2)
- HSPA6 (heat shock protein family A (Hsp70) member 6)
- ADGRL3 (adhesion G protein-coupled receptor L3)
- CREBRF (CREB3 regulatory factor)
- PLEKHA3 (pleckstrin homology domain containing A3)
- MEIS2 (Meis homeobox 2)
- EMC7 (ER membrane protein complex subunit 7)
- ARHGEF37 (Rho guanine nucleotide exchange factor 37)
- MYRIP (myosin VIIA and Rab interacting protein)
- TGFBR1 (transforming growth factor beta receptor 1)
- ZC3H12B (zinc finger CCCH-type containing 12B)
- SNX21 (sorting nexin family member 21)
- IGF2BP1 (insulin like growth factor 2 mRNA binding protein 1)
- KLHDC7A (kelch domain containing 7A)
- ZNF394 (zinc finger protein 394)
- EPOP (elongin BC and polycomb repressive complex 2 associated protein)
- MEIS1 (Meis homeobox 1)
- TNF (tumor necrosis factor)
- MDGA1 (MAM domain containing glycosylphosphatidylinositol anchor 1)
- TMEM151A (transmembrane protein 151A)
- NACC1 (nucleus accumbens associated 1)
- RIC8B (RIC8 guanine nucleotide exchange factor B)
- XYLT2 (xylosyltransferase 2)
- RSAD1 (radical S-adenosyl methionine domain containing 1)
- SMARCD1 (SWI/SNF related BAF chromatin remodeling complex subunit D1)
- NLRP6 (NLR family pyrin domain containing 6)
- FBXL19 (F-box and leucine rich repeat protein 19)
- DLST (dihydrolipoamide S-succinyltransferase)
- U2SURP (U2 snRNP associated SURP domain containing)
- MLLT6 (MLLT6, PHD finger containing)
- PTPRD (protein tyrosine phosphatase receptor type D)
